# optic atrophy 12

Organism: Homo sapiens
Source: GenCC gene-disease validity submissions

Genes (1):
- AFG3L2 (AFG3 like matrix AAA peptidase subunit 2): strong (autosomal dominant, Ambry Genetics); strong (autosomal dominant, PanelApp Australia) PMID:26539208 PMID:29181157

Identifier: MONDO:0033549
